# abnormal pupil morphology

Organism: Mus musculus (genes given as human orthologs)
Source: Harmonizome dataset MPO Gene-Phenotype Associations
Set type: phenotype
Association: gene-phenotype associations from phenotyping studies of knockout mice
Measurement: association by various assays depending on phenotype

any structural anomaly of the central circular aperture of the iris through which light rays enter the eye (Mammalian Phenotype Ontology, MP_0001317)

Genes (51):
ALKBH1, ANKRD12, B9D1, BMP4, C1orf198, CD28, CHRM3, CHRNA3, CHRNA9, CLK1, COL4A1, CYB561, EGLN3, EHD1, EMID1, FGF11, FLNA, FOXC1, FOXE3, GJA1, GLI3, GRHL3, JAG1, JMJD1C, KDM4C,
KLHDC2, LGR4, LMX1B, LRIG1, MAF, MITF, MPI, NMNAT1, NR1D2, NRG1, NTRK1, NXN, PAX6, PDC, PHOX2B, PITX2, PITX3, POU4F2, RPE65, SETMAR, SIRT6, SLX4, SNIP1, SPNS2, TCF7,
TMC8

Link: http://www.informatics.jax.org/searches/Phat.cgi?id=MP:0001317
